Organism: Drosophila melanogaster
Source: Gene Ontology annotations
Aspect: biological process
Evidence codes: IMP mutant phenotype

Genes annotated directly (1):
- Klp67A (Kinesin-like protein at 67A): involved in, IMP PMID:15252134

Further genes annotated to more specific terms (1):
aurB

GO term: sister chromatid biorientation
The cell cycle process in which sister chromatids establish stable attachments to microtubules emanating from opposite spindle poles.
Identifier: GO:0031134
Synonyms: chromosome biorientation; sister kinetochore biorientation
Parent terms: is a attachment of spindle microtubules to kinetochore; part of sister chromatid segregation
Child terms with annotated genes: mitotic sister chromatid biorientation (1)
